Arachidonate 12-lipoxygenase (12-LOX)
Therapeutic Target Database, literature-reported target

Gene: ALOX12
Synonyms: Platelet-type lipoxygenase 12; Lipoxin synthase 12-LO; LOG12; Arachidonate 12-lipoxygenase, 12S-type; 12S-lipoxygenase; 12S-LOX; 12LO; 12-lipoxygenase
Class: Oxygenase
EC number: EC 1.13.11.31
Function: Mainly converts arachidonic acid to (12S)-hydroperoxyeicosatetraenoic acid/(12S)-HPETE but can also metabolize linoleic acid. Has a dual activity since it also converts leukotriene A4/LTA4 into both the bioactive lipoxin A4/LXA4 and lipoxin B4/LXB4. Through the production of specific bioactive lipids like (12S)-HPETE it regulates different biological processes including platelet activation. It also probably positively regulates angiogenesis through regulation of the expression of the vascular endothelial growth factor. Plays a role in apoptotic process, promoting the survival of vascular smooth muscle cells for instance. May also play a role in the control of cell migration and proliferation. Non-heme iron-containing dioxygenase that catalyzes the stereo-specific peroxidation of free and esterified polyunsaturated fatty acids generating a spectrum of bioactive lipid mediators.

Drugs by highest clinical status
Terminated: NSC-661755 (inhibitor)
Investigative: (-)-7-N-methyldibromophakellin (inhibitor); NEODYSIDENIN (inhibitor); NSC-125034 (inhibitor); (+)-(5S,8S,10S)-20-methoxy-9,15-ene-puupehenol (inhibitor); 3,4,6-Tribromo-2-(2,4-dibromo-phenoxy)-phenol (inhibitor); NSC-292213 (inhibitor); Jaspic acid (inhibitor); DYSIDENIN (inhibitor); Polybrominated diphenyl ether derivative (inhibitor); (+)-(5S,8S,9R,10S)-20-methoxypuupehenone (inhibitor); Dimethylnordihydroguarierate acid (inhibitor); (+)-(5S,8S,10S)-20-methoxypuupehenol (inhibitor); CHLOROPUUPEHENONE (inhibitor); NSC-172033 (inhibitor); 2,3,4,5-Tetrabromo-6-(2,4-dibromo-phenoxy)-phenol (inhibitor); PUUPEHEDIONE (inhibitor); MANGOSTIN (inhibitor); PUUPEHENONE (inhibitor); Isojaspic acid (inhibitor)
